LINC01124
Homo sapiens, Enrichr library lncHUB lncRNA Co-Expression

Set type: genes whose expression correlates most with the named gene across public RNA-seq samples
Resource: https://amp.pharm.mssm.edu/lnchub/

Genes (100):
- A1CF (APOBEC1 complementation factor)
- AADAC (arylacetamide deacetylase)
- ABCC2 (ATP binding cassette subfamily C member 2)
- ABCG8 (ATP binding cassette subfamily G member 8)
- ABHD1 (abhydrolase domain containing 1)
- ACOX2 (acyl-CoA oxidase 2)
- ADH1A (alcohol dehydrogenase 1A (class I), alpha polypeptide)
- ADH1B (alcohol dehydrogenase 1B (class I), beta polypeptide)
- ADH6 (alcohol dehydrogenase 6 (class V))
- ADI1 (acireductone dioxygenase 1)
- AFMID (arylformamidase)
- AGMO (alkylglycerol monooxygenase)
- AHSG (alpha 2-HS glycoprotein)
- AKR1C4 (aldo-keto reductase family 1 member C4)
- AKR1C8 (aldo-keto reductase family 1 member C8)
- ALDH1L1 (aldehyde dehydrogenase 1 family member L1)
- ANGPTL3 (angiopoietin like 3)
- AOX1 (aldehyde oxidase 1)
- APOB (apolipoprotein B)
- APOC4 (apolipoprotein C4)
- APOH (apolipoprotein H)
- AQP11 (aquaporin 11)
- AQP9 (aquaporin 9)
- ASGR1 (asialoglycoprotein receptor 1)
- ASPSCR1 (ASPSCR1 tether for SLC2A4, UBX domain containing)
- C1orf53 (chromosome 1 open reading frame 53)
- C4BPB (complement component 4 binding protein beta)
- CA5A (carbonic anhydrase 5A)
- CCL16 (C-C motif chemokine ligand 16)
- CFHR2 (complement factor H related 2)
- CPB2 (carboxypeptidase B2)
- CPN2 (carboxypeptidase N subunit 2)
- CYP2C9 (cytochrome P450 family 2 subfamily C member 9)
- CYP2E1 (cytochrome P450 family 2 subfamily E member 1)
- CYP3A4 (cytochrome P450 family 3 subfamily A member 4)
- CYP3A43 (cytochrome P450 family 3 subfamily A member 43)
- CYP8B1 (cytochrome P450 family 8 subfamily B member 1)
- DCXR (dicarbonyl and L-xylulose reductase)
- EPHX1 (epoxide hydrolase 1)
- F12 (coagulation factor XII)
- FAM8A1 (family with sequence similarity 8 member A1)
- FMO3 (flavin containing dimethylaniline monoxygenase 3)
- FMO5 (flavin containing dimethylaniline monoxygenase 5)
- FOXA2 (forkhead box A2)
- FUOM (fucose mutarotase)
- GALR3 (galanin receptor 3)
- GCKR (glucokinase regulator)
- GJB1 (gap junction protein beta 1)
- GLUL (glutamate-ammonia ligase)
- GLYCTK (glycerate kinase)
- HAO1 (hydroxyacid oxidase 1)
- HGD (homogentisate 1,2-dioxygenase)
- HJV (hemojuvelin BMP co-receptor)
- HLF (HLF transcription factor, PAR bZIP family member)
- HPD (4-hydroxyphenylpyruvate dioxygenase)
- HSD11B1 (hydroxysteroid 11-beta dehydrogenase 1)
- HYAL1 (hyaluronidase 1)
- ITIH1 (inter-alpha-trypsin inhibitor heavy chain 1)
- KCNU1 (potassium calcium-activated channel subfamily U member 1)
- LBX2 (ladybird homeobox 2)
- LECT2 (leukocyte cell derived chemotaxin 2)
- MAT1A (methionine adenosyltransferase 1A)
- MLXIPL (MLX interacting protein like)
- MTHFD1 (methylenetetrahydrofolate dehydrogenase, cyclohydrolase and formyltetrahydrofolate synthetase 1)
- MTTP (microsomal triglyceride transfer protein)
- NADK2 (NAD kinase 2, mitochondrial)
- NAGS (N-acetylglutamate synthase)
- NPB (neuropeptide B)
- OSGIN1 (oxidative stress induced growth inhibitor 1)
- OTC (ornithine transcarbamylase)
- PAGE4 (PAGE family member 4)
- PAH (phenylalanine hydroxylase)
- PCYT2 (phosphate cytidylyltransferase 2, ethanolamine)
- PECR (peroxisomal trans-2-enoyl-CoA reductase)
- PIPOX (pipecolic acid and sarcosine oxidase)
- PLA2G12B (phospholipase A2 group XIIB)
- PLG (plasminogen)
- PPP1R3G (protein phosphatase 1 regulatory subunit 3G)
- PRAP1 (proline rich acidic protein 1)
- PREB (prolactin regulatory element binding)
- PROC (protein C, inactivator of coagulation factors Va and VIIIa)
- RGSL1 (regulator of G protein signaling like 1)
- RHBG (Rh family B glycoprotein)
- RTP3 (receptor transporter protein 3)
- SERPINC1 (serpin family C member 1)
- SERPIND1 (serpin family D member 1)
- SLC16A11 (solute carrier family 16 member 11)
- SLC17A2 (solute carrier family 17 member 2)
- SLC27A5 (solute carrier family 27 member 5)
- SLC2A2 (solute carrier family 2 member 2)
- SLC30A10 (solute carrier family 30 member 10)
- SLCO1B3 (solute carrier organic anion transporter family member 1B3)
- SP5 (Sp5 transcription factor)
- TEX56P (testis expressed 56, pseudogene)
- TST (thiosulfate sulfurtransferase)
- TTPA (alpha tocopherol transfer protein)
- UGT1A4 (UDP glucuronosyltransferase family 1 member A4)
- UGT2B10 (UDP glucuronosyltransferase family 2 member B10)
- UPB1 (beta-ureidopropionase 1)
- ZNF511-PRAP1 (ZNF511-PRAP1 readthrough)
